Organism: Homo sapiens
Source: Enrichr library IDG Drug Targets 2022
Set type: protein targets of a drug or compound
Resource: https://drugcentral.org/

Genes (20):
ADORA3 CRABP1 CRABP2 HTR2B IDO2 MAPK1 NR2C2 NR2E1 PIN1 PPARD RARA RARB RARG RDH5 RORA RORB RORC RXRA RXRB RXRG

Gene list: Tretinoin
